# stearoyl-CoA 9-desaturase activity

Organism: Homo sapiens
Source: miEAA, miRPathDB GO Molecular function mature

microRNAs (2):
- hsa-miR-558
- hsa-miR-324-5p
